Organism: Homo sapiens
Source: ChEA3 tissue library, liver
Content: genes co-expressed with the factor in samples of this tissue

Co-expressed genes (300):
SHISAL1 DMRTA2 CDKN2A RP11-546B8.6 BASP1 GBX2 GRIN2D GPR156 MYPN CHRNA9 KRT81 HCN2 AVPR2 L1CAM AE000658.25 HOXC13 LMO1 HOXC5 TCOF1 CDK5R2 NCOR2 FOXM1 HOXC9 FOXL2 SLC7A5
TKT IGFL1P1 TMEM250 HOXC10 MPP2 RP11-428O23.1 TLX3 HOXC6 RIMS4 JPH3 NONO CAD LHX5 MGAT5B NUP188 PRPF8 RRP1B YBX1 CIZ1 RP11-350O14.18 MYO10 STXBP1 AC024162.2 FOXE1 RPL8
CBX2 NPY4R2 KCNJ12 KRT9 DPY19L2P5 RP11-666O2.4 ZMYND19 GABRQ SMIM45 HR HOXC11 NPY4R RAD21 SF3A1 FBXL16 PDGFRB NSUN2 LY6K CDC25B ADCY3 NELFB PODXL2 LAS1L LRFN4 SH3GL2
DCAF13P2 CALHM3 DLX3 DDX23 CITED1 ARHGAP39 RABL6 CHAF1A PRSS21 SPINK6 PLCD3 HNRNPAB NMNAT2 CDC6 NUP210 BRPF1 MCIDAS GCN1 CCT5 RP1-85D24.1 RP11-810P12.1 PKN3 ANKRD13B FIBCD1 RAD51L3-RFFL
PSMC3IP PRRC2B KIAA1549 AMTN CYCSP6 TSSK5P TEX36 PAX4 TRIP13 ELF4 IRAK1 NACC1 AKR1B1 POLR2A NDOR1 DLX4 FOXL2NB PWP2 PGAM5 CRYBA2 ANKRD63 A4GALT HCFC1 WBP11 PFAS
LLNLR-271C9.1 SLC6A7 PITX1 LARP1 SNRNP200 RHOV KIAA0319 RSPH4A PTBP1 ULK1 KMT5AP1 DHX37 ENTR1 RP11-31H15.2 INCENP RP1-290F12.3 MNX1 BCAR3 USP5 NOP2 CCDC166 RP11-718M20.5 LRP8 SENP3 EIF1P4
TRIM16L PHF19 UHRF1 TRABD2A BEGAIN COL6A4P1 STIP1 PDXK QSOX2 SEC16A DLX1 CTD-2161E19.1 MYBL2 FOXO6 CTD-2571E19.3 CHRM4 MAML1 AK4P3 NEUROG2 MCM2 DHX30 GATA2 HUWE1 NCAPD2 MYBBP1A
KIF18B FLYWCH2 LDHB UGT1A7 CCDC77 GPRIN1 KHSRP ABL1 TRAF2 TULP3 NKAIN1P1 PPM1G PLEC C5orf34 PPP1R26 TLE2 EXOSC2 DDX54 AP000705.6 HPCAL1 GDF1 DDX39BP2 RP11-241M13.2 TWNK PTPRU
SNAPC4 SET NLGN3 GSG1L2 AC073415.2 RP5-860F19.8 TEAD4 PRRC2A C8orf33 EIF5A MYO1E PIK3C2B CDK16 ALPG PRKX IRX3 CH507-42P11.8 CLSPN GEMIN4 CDR2L OBSCN POLD1 RP11-434D2.9 FLNA ELK1
ASPNAT CH17-8C20.4 ALPP HNRNPM TINCR RRP1 LONP1 TSR1 PRPF19 CHD3 DNMT1 GNG13 EFTUD2 WDR4 TONSL FTSJ1 RECQL4 FXR2 TRIM28 CEP72 CHERP AVPI1 RCC2 FNDC10 DPYSL5
SETD1B PITPNM1 RAB35 GTF2IRD1 KIF7 SLC6A6 SMC1A PRICKLE3 GLP2R LRRC26 HOMER3 EEF1A2 NOTCH1 CDKN2B ATP13A1 PKM HASPIN RPL35 TM4SF19 PFN1 RP11-573D15.1 DYNC1H1 NME2 RP11-989E6.11 TROAP
RP11-554D14.4 MED12 FGD1 PSAP AC090094.1 MMP17 EIF3B CAMSAP1 U2AF1 BSG FARSA ASF1B DBF4B MCCD1P2 SLC12A3 CLPTM1L ADRM1 INTS1 RP11-66N11.6 PXN TIMELESS RIBC2 HMGXB3 JADE2 CHAF1B

Transcription factor: SIX2 (SIX homeobox 2)
